# EBF3 (EBF transcription factor 3)

Organism: Homo sapiens
Source: ChEA3 tissue library, lymphatic
Content: genes co-expressed with the factor in samples of this tissue

Co-expressed genes (300):
MKX, HFM1, ZNF833P, SLN, S100A6, RP11-146E13.5, FRMPD4, INMT-MINDY4, OSMR, DEFB124, RASGEF1C, AMPD1, TMEM59, TH, RP11-497J7.2, EPO, ASIP, RNF130, C7, IRX6, RP11-730G20.2, RP5-874C20.8, RARRES2, PABPN1L, RP11-578F21.6,
SPMIP6, LA16C-60H5.7, IGHV5-51, MYL2, FGF16, RP11-296A16.1, PFN4, FAIM2, C3, IGLV8-61, ARPC4-TTLL3, PGC, KCNQ4, RPS16, CD81, SYN1, XPNPEP2, TRAV16, GLYATL2, ADGRB3, S100A9, TRDN, FAM13C, FKBP7, CFAP46,
PTPRN, WASHC3, GEM, VASP, LGALS12, RPL28, MAP1LC3C, PRPH, TRIM63, KCNK2, TDRD3, UBE2M, PCYT1B, TEX264, LRRC23, HS3ST2, EFHB, MFGE8, SERPINF1, MTIF3, PPP1R3F, UNC45B, DNAAF11, MCF2, AMPH,
HPGDS, RNF25, TREM2, FCN3, AC007192.4, GRIK5, GFAP, AUP1, SLC4A3, EIF1, C11orf52, NEK11, FGF7, PSD, PRDX5, RAB2A, ZNF34, LXN, MAPRE3, TMIGD3, AC002985.3, SDCBP, CLU, BEGAIN, TM9SF3,
AQP11, KLHL30, ACTN2, MAP7D1, TRAV8-2, FXYD6-FXYD2, ASB9, COX7A2, ANXA11, NTHL1, ZFP37, TNNI1, MYF6, GAL3ST1, RP3-369A17.6, FAM149A, RP11-343C2.11, LYG1, CIDEA, MYOZ1, ATP5MF-PTCD1, TMEM255A, STX4, AIMP1, SPAG7,
RNF112, CHURC1-FNTB, CNGB1, SPAG4, PTHLH, ZFYVE21, RNF167, PMF1-BGLAP, CRIP2, TNNT2, LGI4, CAST, FUBP3, NMNAT3, METTL9, BMPER, PRMT1, EIF2D, IL20RA, ENOX1, THYN1, TRIP10, HMGN5, NUPR1, PRKN,
NHEJ1, PALM2AKAP2, RAP1A, CTNNAL1, OPTN, EBF4, PPIB, ATOX1, INTS10, NPM2, CTD-2369P2.10, NOP10, GRIP1, PSME1, ATN1, CORO2B, GPX4, TMEM219, RXFP1, GET3, ZFP91-CNTF, LRRC24, COPS2, PTPRA, SPSB4,
RAB3IL1, NRAP, NAE1, PNPLA4, MIR1199, CTHRC1, RP11-762I7.5, KLHL13, TOR1AIP1, RGS11, MYBPC2, SH3GL1P3, ANKZF1, SLC25A12, CCDC124, DCTN2, STMN2, RRBP1, HCN2, CABYR, ZNF572, RIMS4, THPO, SNRPD2, SEPTIN3,
PIWIL4, FGF1, TJAP1, HTRA1, RCAN2, TCEAL9, FOLR2, DDX24, PLCG1, COLEC11, PTS, SPATA18, FBXO8, ILKAP, DRC10, FXR2, TNNT3, RABAC1, BEX1, DALRD3, EIF2B3, RP11-1012A1.4, NOS2, RP1-130H16.18, DBH,
GSTP1, SFTPA1, MEIS3, TRIM9, CARMIL3, FMO2, CLASRP, CACNA1S, TRPM3, SPIN2A, RP11-793H13.10, SUGP1, TMEM176B, UQCR10, SPA17, CHRDL1, BST2, SGSM3, TFAP2E, NRBP1, IFT27, SLC26A7, VIT, ZSCAN20, NCAPH2,
LIX1L, SORCS1, PARP6, MARK4, GRIN2C, MPP2, AGMO, ZNF143, XIRP2, COX7A1, PACSIN3, GGT5, MED24, MISO1, P3H3, TDRD7, TMCO6, LOC102724594, CTSF, ZNF653, KIF7, TFPT, TNNT1, CCDC47, DYRK4,
ACOXL, MYL4, B4GALNT4, TMEM87A, SLC4A1AP, LDB1, HDDC2, SMIM5, GOLGA5, ATP6AP2, RANGAP1, CACNA1G, TMEM132C, CDH19, DYNC1I1, ILDR1, TRAF3IP2, ZFPM2, UQCRC1, PLEKHA7, CRELD2, ZDHHC1, ST3GAL4, GFI1B, NKD2
